obesity
Homo sapiens, Harmonizome dataset GeneRIF Biological Term Annotations

An eating-related disorder in which excess body fat has accumulated to such an extent that health may be negatively affected. It is commonly defined as a body mass index (weight divided by height squared) of 30 kg/m2 or higher.. A status with BODY WEIGHT that is grossly above the acceptable or desirable weight, usually due to accumulation of excess FATS in the body. The standards may vary with age, sex, genetic or cultural background. In the BODY MASS INDEX, a BMI greater than 30.0 kg/m2 is considered obese, and a BMI greater than 40.0 kg/m2 is considered morbidly obese (MORBID OBESITY). (Experimental Factor Ontology, EFO_0001073)

Set type: biological term
Association: gene-biological term associations from literature-supported statements describing functions of genes
Measurement: association by literature curation

Genes (576):
ABCA1, ABCB1, ACACB, ACE, ACP5, ACSM3, ACTB, ADAM17, ADARB2, ADCY3, ADIPOQ, ADIPOR1, ADIPOR2, ADM, ADRA2A, ADRB1, ADRB2, ADRB3, AEBP1, AGER, AGRP, AGT, AGTR1, AHSG, AIF1,
ALMS1, ALOX12, ALOX15, AMD1, AMPD1, AMY1A, ANGPTL3, ANGPTL4, ANGPTL8, ANKK1, ANPEP, APLN, APOA1, APOA2, APOA4, APOA5, APOB, APOBR, APOC1, APOC3, APOE, APOL1, APP, AQP10, AQP7,
AQP9, AR, ARRDC3, ATF3, ATXN2, AZGP1, BAMBI, BBS4, BCHE, BCKDHA, BDNF, BGLAP, BLK, BMP4, BMP7, BMPR1A, BMPR2, C1QTNF1, C1QTNF3, C3, C4A, CAPN10, CAPN3, CAPN5, CARTPT,
CASP8, CASP9, CAT, CAV1, CBY1, CCDC80, CCL13, CCL2, CCN2, CCN5, CCND1, CD36, CDH13, CDK4, CDKN2A, CEACAM1, CEBPA, CEBPB, CEBPD, CELF1, CEP19, CES1, CETP, CHIT1, CHN1,
CHRNA3, CHRNA5, CHRNB4, CHUK, CIDEA, CLEC4E, CLMP, CLOCK, CLPS, CMKLR1, CNR1, COL18A1, COL6A3, COMT, CPB2, CREB1, CREM, CRP, CRTC1, CRTC2, CRTC3, CST3, CTNNBL1, CTSD, CTSK,
CTSS, CX3CL1, CX3CR1, CXADR, CXCL12, CXCL2, CXCL5, CXCL8, CYBA, CYBB, CYP11A1, CYP17A1, CYP19A1, CYP1A1, CYP2J2, DDAH2, DDT, DGAT1, DGAT2, DIO2, DKK1, DLK1, DOCK5, DOK5, DPP4,
DRD2, EDN1, EGFL6, EGFR, ENHO, ENO1, ENPP1, ENPP2, EPHX2, ERBB2, ERG, ESR1, ESR2, F11R, F2, F2RL1, F8, FAAH, FABP1, FABP2, FABP4, FAIM2, FAS, FASLG, FASN,
FDFT1, FFAR3, FFAR4, FGF19, FGF21, FGF23, FGFR1, FNDC5, FOXC2, FST, FSTL1, FTO, FURIN, GABRA2, GAD2, GAL, GALR1, GARIN1B, GAS6, GC, GCG, GCK, GCKR, GDF5, GFPT1,
GGT1, GGT2P, GH1, GHR, GHRL, GHSR, GIP, GIPR, GJA4, GM2A, GNAQ, GNAS, GNAT2, GNB3, GNPDA2, GOT1, GPBAR1, GPER1, GPR119, GPR55, GPT, GRK2, GRN, GYS1, GZMB,
H6PD, HAMP, HBA1, HCRT, HDAC4, HGF, HHEX, HIF1A, HJV, HK1, HLA-A, HLA-DRB1, HMGA2, HMGB1, HNF1A, HNF4G, HOXB5, HP, HRH3, HS6ST3, HSD11B1, HSD11B2, HSD17B1, HSPA1B, HSPB1,
HTR2A, HTR2C, HTR6, IAPP, ICAM1, IFNL3, IGF1, IGF1R, IGF2, IGFBP1, IGFBP2, IGFBP3, IGFBP6, IL10, IL15, IL18, IL1A, IL1B, IL1R1, IL1RAP, IL1RN, IL33, IL4, IL5, IL6,
IL6R, IL6ST, INHBB, INS, INSIG1, INSIG2, INSL3, INSR, IRS1, IRS2, IRX3, ITGAD, ITGAX, ITGB2, ITIH5, ITLN1, KCNJ11, KCNMA1, KCNQ1, KCTD15, KLF7, KLK3, KRT18, KSR2, LBP,
LCAT, LCN2, LCT, LDLR, LECT2, LEP, LEPQTL1, LEPR, LETMD1, LGALS3, LIPC, LIPE, LIPG, LITAF, LMNA, LMO3, LOX, LPIN1, LPL, LRP1B, LRP5, LTF, LY86, LYPLAL1, MAF,
MAOA, MAP2K3, MAP2K4, MAP2K5, MAP3K5, MAPK1, MAPK14, MAPK8, MAPT, MC3R, MC4R, MCHR1, MCHR2, METRNL, MFN2, MGAT1, MIF, MIR103A1, MIR122, MIR141, MIR146B, MIR155, MIR21, MIR221, MIR222,
MIR26B, MIR27B, MIR520E, MIR522, MIR7-1, MKKS, MMP1, MMP14, MMP2, MMP3, MMP9, MRAP2, MSTN, MTCH2, MTHFR, MTMR9, MTPAP, MTR, MTRR, MTTP, NAMPT, NAPEPLD, NEDD4L, NEGR1, NFE2L2,
NFKB1, NFKBIA, NMB, NMU, NNAT, NOS1AP, NOS3, NPC1, NPFFR2, NPPB, NPY, NPY2R, NQO1, NR0B2, NR1H2, NR1H3, NR1I2, NR3C1, NR3C2, NR4A1, NR4A2, NR4A3, NRXN3, NTRK2, NUAK2,
NUCB2, NUCKS1, OLFM4, OLR1, OPRM1, OXT, OXTR, PACS1, PARK7, PCK1, PCSK1, PCSK9, PDE3B, PFKP, PGF, PGR, PHB1, PHLPP1, PID1, PINK1, PKLR, PLA2G7, PLAAT3, PLIN1, PLIN4,
PLTP, PMCH, PNMT, PNPLA1, PNPLA2, PNPLA3, PNPLA4, PNPLA5, POMC, PON1, PPARA, PPARD, PPARG, PPARGC1A, PPARGC1B, PRDX3, PRKAA1, PRL, PRLHR, PRLR, PROK2, PROKR2, PRRC2A, PTEN, PTER,
PTGS1, PTPN1, PTPRVP, PTX3, PYY, QPCTL, RAB11A, RAC1, RARA, RARRES2, RB1, RBP4, RETN, RIC3, RIPK3, RMST, RNF216, RORA, RPTOR, S100A7, S100A8, S100A9, SAA1, SAA2, SCAP,
SCD, SCG3, SCG5, SDC3, SDCCAG8, SEC16B, SELE, SELP, SERPINA1, SERPINA12, SERPINA6, SERPINE1, SERPINF1, SFTPD, SGCZ, SGK1, SH2B1, SHBG, SIM1, SIRT1, SIRT3, SIRT6, SLC15A1, SLC16A1, SLC16A4,
SLC22A12, SLC25A13, SLC27A4, SLC2A1, SLC2A4, SLC6A14, SLC6A3, SLC6A4, SLC6A6, SNCAIP, SOCS3, SOCS7, SOD2, SORT1, SP7, SPARC, SPHK1, SPP1, SPRY1, SQSTM1, SREBF1, SREBF2, SSTR2, ST2, STAT3,
STEAP4, STK33, STXBP3, SYT4, TAS2R38, TBC1D1, TCERG1L, TCF7L2, TGFB1, THRA, THRAP3, TLR2, TLR4, TLR5, TMEM18, TMPRSS15, TMPRSS2, TNC, TNF, TNFRSF11B, TNFRSF14, TNFRSF1A, TNFRSF1B, TNFSF12, TNFSF13B,
TNFSF8, TNMD, TP53, TPSAB1, TRA2B, TRAPPC9, TRIB3, TRPV1, TSHR, TSLP, TTR, TUB, TWIST1, UBL5, UCP1, UCP2, UCP3, VCAM1, VDR, VEGFA, WDTC1, WNT10B, WNT4, WNT5B, XBP1,
YWHAG
